Gene set: 5'-3' exodeoxyribonuclease activity (GO:0035312)
Species: Caenorhabditis elegans
Database: WormEnrichr library Coexpression Predicted GO Molecular Function 2018
Set type: genes predicted for the term from their co-expression with genes already linked to it

Genes (105):
pcn-1, sut-6, lex-1, skpt-1, mig-32, orc-1, zipt-2.4, tbp-1, cyb-2.1, msh-2, H35B03.2, tdpt-1, rpb-3, pold-2, dut-1, gna-2, usp-46, wee-1.3, npp-19, spo-11, rfc-3, tsp-12, tim-1, ify-1, pmlr-1,
hop-1, gld-3, dvc-1, pafo-1, C27F2.10, orc-5, snpc-1.1, lab-1, mre-11, fan-1, eri-1, puf-6, exo-3, tut-2, rsa-1, rnh-2, sir-2.4, rfc-1, F55A11.4, ari-1.4, slx-1, wht-2, F52B5.2, nfyc-1, rad-51,
mop-25.3, plk-1, bath-42, mei-1, wdr-4, pbs-7, glh-3, rcor-1, inx-14, inx-22, fsn-1, rpa-1, cdc-25.1, mex-6, ythc-2, cas-2, ipla-3, spd-2, C01G5.5, cyb-2.2, puf-7, air-1, cdk-11.1, lin-54, snpc-1.2,
smg-4, pash-1, act-2, cdk-1, sna-1, dscc-1, spn-4, T12C9.7, mom-2, drsh-1, tbg-1, him-18, pos-1, hira-1, pdr-1, hpr-17, mcm-10, F40F8.11, fbxl-2, mex-5, gphr-1, mes-1, ani-2, gtf-2E1, mig-5,
ran-1, F56F11.4, samp-1, npp-16, zfp-2
